# positive regulation of mRNA splicing, via spliceosome

Organism: Candida parapsilosis CDC317
Source: Gene Ontology annotations
Aspect: biological process
Evidence codes: IEA electronic annotation

Any process that activates or increases the rate or extent of mRNA splicing via a spliceosomal mechanism.

Genes annotated directly (1):
- CPAR2_103760 (serine/threonine protein kinase): acts upstream of or within, IEA

Identifier: GO:0048026
Synonyms: positive regulation of nuclear mRNA splicing, via spliceosome; up regulation of nuclear mRNA splicing, via spliceosome; up-regulation of nuclear mRNA splicing, via spliceosome; upregulation of nuclear mRNA splicing, via spliceosome
Parent terms: is a positive regulation of RNA splicing; is a regulation of mRNA splicing, via spliceosome; is a positive regulation of mRNA processing
Regulates: positively regulates mRNA splicing, via spliceosome
